Relations of Homo sapiens KLF9 in MSigDB transcription factor motif sets, through Pathway Commons

KLF9 has its expression controlled by ATF1; ATF2; ATF3; ATF6; E4F1; ETS2; FOXF2; FOXO1; HIF1A; HLF; HNF1A; JUN; MYB; MYC; NFIL3; NR1H4; PAX4; PBX1; STAT5A; STAT5B.